Organism: Homo sapiens
Source: DGIdb

Targets (9):
- APOBEC3G (apolipoprotein B mRNA editing enzyme catalytic subunit 3G): DTC
- BAZ2B (bromodomain adjacent to zinc finger domain 2B): DTC
- FEN1 (flap structure-specific endonuclease 1): DTC
- IDH1 (isocitrate dehydrogenase (NADP(+)) 1): DTC
- KAT2A (lysine acetyltransferase 2A): DTC
- KDM4A (lysine demethylase 4A): DTC
- PLK1 (polo like kinase 1): DTC
- SMAD3 (SMAD family member 3): DTC
- VDR (vitamin D receptor): DTC

Compound: GUANIDINYL-NALTRINDOLE DI-TRIFLUOROACETATE
